# regulation of floral organ abscission

Organism: Arabidopsis thaliana
Source: Gene Ontology annotations
Aspect: biological process
Evidence codes: IMP mutant phenotype

Any process that modulates the rate, frequency, or extent of floral organ abscission, the controlled shedding of floral organs.

Genes annotated directly (1):
- ZFP2 (zinc finger protein 2): acts upstream of or within positive effect, IMP PMID:39999844

Further genes annotated to more specific terms (4):
AGL15, AT1G71450, CST, SOBIR1

Identifier: GO:0060860
Parent terms: is a regulation of developmental process; is a regulation of reproductive process
Regulates: regulates floral organ abscission
Child terms with annotated genes: negative regulation of floral organ abscission (5)
